# NFE2L2 (NFE2 like bZIP transcription factor 2)

Organism: Homo sapiens
Source: ChEA3 tissue library, circulatory
Content: genes co-expressed with the factor in samples of this tissue

Co-expressed genes (300):
ID2, MAP3K8, LGALS3, SEC62, KLF4, ICAM4, CCDC152, HLA-DMA, APOE, CREG1, TNFSF14, MTND1P23, RSRC2, CH17-8C20.5, CCL4, CCR5, BCL2A1, HLA-DPB1, RPS23P8, PILRA, GLRX, LCK, CD8A, AIF1, CCL3,
SLAMF1, MED4, TRBC1, FCER1G, HLA-DRB1, CXCL2, HSPA6, CCL20, NACA3P, FTLP14, HSPE1P4, IGHVII-30-43, TYROBP, HCAR2, C1QA, B2M, HLA-DRB3, FTLP5, FOS, KLRB1, PLEK, TIMM8BP2, CD58, TRAT1, CCL4L2,
CD3D, SLAMF7, CCNL1, MMP9, TNFAIP3, NFKBIA, AC092933.4, BIRC3, S100A4, COX17P1, CXCL3, PLEKHA4, CPVL, FTLP15, CALHM6, CTB-63M22.1, CA2, RP11-34P1.2, XCL2, APOC1, HLA-DRB5, IGSF6, CD52, GPR183, CCL5,
UBE2D1, TNFAIP6, FTLP8, PAIP2, CCL3L3, CHURC1-FNTB, RP11-12A2.1, AK6, TRAC, RASSF5, HEXIM1, TREM2, RPL3P4, SELENOK, FYRD1, HCST, CTD-2062F14.2, MS4A4A, LY96, ELOC, IL2RG, RP11-435P24.2, H3-3B, SAT1, RP11-157G21.2,
NR4A2, OTOA, GZMB, AP000687.1, RPS27P27, GPR132, HSPE1P3, JAML, MTCO1P40, UBE2B, TMEM176B, FOSB, MMP19, G0S2, CST7, HLA-DQB1, NCF4, HCAR3, GADD45B, FTLP17, APBB1IP, CD96, NRBF2P3, EML4, HLA-B,
CCDC110, FOLR2, AC006978.6, CTD-2027G2.1, TP53BP2, COXFA4L3, GAP43, MAP1LC3B2, DUSP2, GADD45G, LY86, CNOT4, CD83, HLA-DRA, IFI30, AQP9, CD48, NBPF19, FTH1P15, NBPF9, FTL, ATP5PF, WTAP, KMO, THEMIS,
ITGB2, CASP1, KLF10, SLCO3A1, MOGAT1, ALOX5AP, ATP5F1EP2, RP11-134F2.7, EGR1, IFITM2, IL2RB, NBPF12, RPL36AL, NBPF14, SGMS1, PCDHGA10, NKG7, FTLP2, RABGEF1, GZMH, GMFG, AL691477.1, MBIP, PSMC1P5, IL23A,
FAM177A1, VCPKMT, GEM, RNF13, LCP2, GGTA1P, ZNG1B, RP11-283C24.2, ATP5MGP7, CXCL8, PLA2G7, DUSP10, EOMES, SEMA4A, EIF1B, DNAJB1, MTCO2P2, CLDND1, HSPA1A, CTSS, RP11-465B22.3, UBBP4, ZNF567, RPL5P28, TXNP1,
CFHR1, LAMTOR3, CLEC2D, MRNIP, PIK3R5, CCR7, RP11-208P4.1, MS4A6A, FGD3, GNLY, PRPF38B, IL10, RP11-953B20.2, TLR5, XCL1, DDIT3, IFRD1, EAF2, SDS, LRRC69, FTH1P10, APOC1P1, TMEM70, AC007881.4, ATF3,
TRGC2, RP11-75L1.2, ZRSR2, TXN, SPCS2, IL1RN, NDUFB2, ZNF267, GLRX2, MNDA, TMEM26, TSSC2, PLAUR, TBC1D15, APOBEC3G, RGS2, SIRT1, TAX1BP1, FGR, MBP, IRF8, RP11-251G23.2, MGC2752, FTLP1, ARL4C,
GCHFR, CD53, CTD-2370N5.3, ABCB5, RYBP, CSGALNACT2, GPR65, CCDC174, CD2, TOB1, RPL6P27, LAMTOR5, RP11-101E19.8, CWC25, RCSD1, SOD2, ANKRD49, KRT10, CDC37L1, IL18RAP, TASL, GPR84, AC004813.1, LILRB4, RPS27,
GPNMB, CD8B, DNAJC25-GNG10, NSRP1, CD74, TPRG1, FTH1P11, PTPN2, ARID4B, SIGLEC7, FTLP3, RP11-606M12.1, ICOS, AUTS2, TSC22D1, FCGR1BP, SPP1, RADX, CCRL2, NFKBIZ, DIRAS2, MED15P9, ZCCHC10, AQP3, RP11-368J21.3
